# EPB41L4A-AS1 (EPB41L4A antisense RNA 1)

Organism: Homo sapiens
Source: LncTarD

Positively regulated targets (2):
- HDAC2 (histone deacetylase 2): Cancer, transcriptional regulation, glycolysis(+);glutamine metabolic process(+); PMID 30796006
- TP53 (tumor protein p53): Cancer, transcriptional regulation, glycolysis(+);glutamine metabolic process(+); PMID 30796006

Negatively regulated targets (2):
- MYD88 (MYD88 innate immune signal transduction adaptor): Type 2 diabetes mellitus, DNA methylation, NF-kB signaling pathway(+);inflammatory response(+); PMID 33505165
- NPM1 (nucleophosmin 1): Cancer, transcriptional regulation, glycolysis(+);glutamine metabolic process(+); PMID 30796006
